Transcription factor: HOXC12 (homeobox C12)
Species: Homo sapiens
Database: ChEA3 tissue library, osteoblast
Content: genes co-expressed with the factor in samples of this tissue

Co-expressed genes (299):
NIPAL4, SLC5A2, PCDH8P1, AGRN, PAX3, CHKB-CPT1B, RPL36A-HNRNPH2, NR2F6, AC098831.4, AC234582.2, COL7A1, SOCS1, SALL1, ANO4, RP11-329A14.1, RP11-578F21.10, HSPB3, NKX6-2, CHST7, TRIP10, MAMDC2, FBN2, PARP4P2, CEBPB, OBSCN,
CTD-2576F9.1, CITED4, RNASEK-C17orf49, ADGRA2, SH3BP2, LYPD3, ZNF775, FZD2, ISL1, MTA1, TFAP2A, ARAP3, PMS2P7, RP11-1035H13.3, ECEL1P2, CHST2, RASSF4, AEBP1, FOXF1, CTC-260F20.3, MAGEL2, RP4-725G10.3, SERPINH1P1, TOR4A, HOXD13,
JUND, ZFPM1, TBX3, GRIN2D, RP11-691N7.6, PCDH8, IRF2BPL, SPRY1, ZNF579, TBX4, TLNRD1, TBX5, SLC22A17, LRRC24, IER5, OGFR, TMEM259, CTD-2545G14.7, ZNF444, ZNF703, GRAMD1A, XPC, TRABD, HIF3A, GSTT2,
PGS1, DNM1, TGFBR3L, RPL3P2, SNX19P2, AC018738.2, TERT, SSBP4, TCIM, ARHGEF25, ADAMTS7P1, OLFM4, ZCCHC3, CTD-2410N18.5, AMN, CSPG4P5, CNNM1, EIF4BP2, CCDC71L, HOXC13, DAB1, CTU1, CPT1B, SIRPAP1, SFRP1,
PSG9, ISL2, AGAP3, PBX2, F10, SOX12, PRR5, TNFSF13B, HOXD12, RP11-169K16.8, EBF4, TRHDE, NYNRIN, BMF, GPAA1P2, EVA1B, IRS2, REXO1, RP3-509I19.1, COL18A1, RP11-78F17.3, CTD-2086L14.1, TSPOAP1, MEIS3, ITM2C,
NYAP1, IL32, PRICKLE4, UBALD1, ARID3A, CHRM2, PGM5P4, CCDC102A, OBSL1, OPRL1, CNN2P1, GLRXP3, ACVRL1, DKK1, ZNF536, FAM167A, PRKG2, ATP5F1EP2, CFAP126, NECTIN2, LDB1, TNIP2, SCRIB, MIR1915HG, CTBP1,
APBA3, SIX5, TIGD5, XXBAC-BPG246D15.9, TWIST2, PIM3, RNF44, ZNF865, STK24P1, ABHD17A, SLC75A1, PTK7, FOXF2, PSG10P, S1PR3, SIM1, ACKR4, CPSF1, TLE1, HELZ2, ZNRF2P1, JAK3, CPXM2, TTYH3, FBRSL1,
RP11-461G12.2, HLA-H, EEF1A1P10, IL4I1, STRA6, ADRA1B, SOD3, ARRDC1, TYMP, MASP1, EIF3CL, CSNK1G2, MAB21L1, PPP1R12C, CLDN7, EEF1A1P4, STK11, CTA-351J1.1, ECE1, LINC02572, RSPO4, ALDH1A1, CLIC6, SAP25, SLC10A6,
CAMK2N1, MGAT1, RASGRP2, BATF2, GOT2P3, BICRA, CBARP, CIDEB, TMEM25, PLEKHH3, BBC3, METRN, TRNP1, LMTK3, MEIS1, ADAT3, CIMAP1B, GRK5, DLG4, EVX2, LRRC4B, MIA-RAB4B, ADCY3, GYG1P3, OTULINL,
SHROOM3, STAT5B, HIC1, ZNF497, PISD, CDC42EP4, GPRC5B, LEMD2, MYPOP, HOXC11, MAGEC2, SSTR1, TRIP6, DUS1L, RIPOR3, RGL3, TRIM56, SHOX, HAGHL, SNCG, GATA2, TBKBP1, RP11-134F2.7, PSG11, IRAK3,
RP1-4G17.5, WASH7P, CSF3, CRABP1, COL27A1, SHC3, RPL39P5, PRIMA1, RAB3D, FBXL12, GRTP1, MARCHF10, CCDC140, TMEM79, ADM, ZC3H4, RP11-805F19.4, TWIST1, SLC25A28, NELFA, RP11-574F21.3, GRIN3B, SAA2-SAA4, PTK2B, OR13C2,
BCRP3, AC114755.3, CSNK1D, OSR2, EPHB6, RAD51L3-RFFL, HECW1, TNFAIP2, RP11-589F5.4, TNFSF12, OAF, TSPAN14, ZNF519P3, SORBS1, INO80E, S1PR2, ADH1B, BRINP2, RP11-111F16.2, RP13-88F20.1, RP11-114H7.1, CTC-360G5.8, APCDD1, EIF2S2P4
